Gene list: clk1
Species: Homo sapiens
Database: Harmonizome dataset GeneRIF Biological Term Annotations
Description: CDC-like kinase 1. This gene encodes a member of the CDC2-like (or LAMMER) family of dual specificity protein kinases. In the nucleus, the encoded protein phosphorylates serine/arginine-rich proteins involved in pre-mRNA processing, releasing them into the nucleoplasm. The choice of splice sites during pre-mRNA processing may be regulated by the concentration of transacting factors, including serine/arginine rich proteins. Therefore, the encoded protein may play an indirect role in governing splice site selection. Multiple transcript variants encoding different isoforms have been found for this gene. [provided by RefSeq, Jun 2009] (NCBI Entrez Gene Database, 1195)
Set type: biological term
Association: gene-biological term associations from literature-supported statements describing functions of genes
Measurement: association by literature curation

Genes (17):
- BTG1 (BTG anti-proliferation factor 1)
- CCR5 (C-C motif chemokine receptor 5)
- CLK1 (CDC like kinase 1)
- CLK2 (CDC like kinase 2)
- COLEC10 (collectin subfamily member 10)
- COLEC11 (collectin subfamily member 11)
- COQ7 (coenzyme Q7, hydroxylase)
- GZMB (granzyme B)
- IFI27 (interferon alpha inducible protein 27)
- IL1RN (interleukin 1 receptor antagonist)
- MBL2 (mannose binding lectin 2)
- PRPF4 (pre-mRNA splicing tri-snRNP complex factor PRPF4)
- PTPRC (protein tyrosine phosphatase receptor type C)
- SRPK1 (SRSF protein kinase 1)
- SRSF1 (serine and arginine rich splicing factor 1)
- TNFAIP3 (TNF alpha induced protein 3)
- TNFSF10 (TNF superfamily member 10)
